Organism: Homo sapiens
Source: Human Reference Atlas ASCT+B tables
Organ: spinal cord
References: https://doi.org/10.1016/j.neuron.2023.01.007

Gene markers (3):
PENK, STK32B, CAPN8

Cell type: Dorsal Inhibitory Neuron 2, spinal cord
Located in: lumbar spinal cord dorsal horn
